Organism: Homo sapiens
Source: Probes & Drugs

Targets (7):
- CSNK1E (casein kinase 1 epsilon): inhibitor; biochemical pActivity 6.24
- MAPKAPK2 (MAPK activated protein kinase 2): inhibitor; biochemical pActivity 5.91
- CSNK1A1 (casein kinase 1 alpha 1): inhibitor; biochemical pActivity 5.68
- PKN3 (protein kinase N3): inhibitor; biochemical pActivity 5.72
- MAPK14 (mitogen-activated protein kinase 14): inhibitor; biochemical pActivity 5.92
- CIT (citron rho-interacting serine/threonine kinase): inhibitor; biochemical pActivity 6.19
- CSNK1D (casein kinase 1 delta): inhibitor; biochemical pActivity 6.78

Compound: GW457859A
